SLC3A2
Homo sapiens, miEAA, NPInter mature

microRNAs (25):
hsa-miR-4252, hsa-miR-367-3p, hsa-miR-425-5p, hsa-miR-185-3p, hsa-miR-301a-3p, hsa-miR-199b-5p, hsa-miR-708-3p, hsa-miR-4644, hsa-miR-193b-3p, hsa-miR-223-3p, hsa-miR-199a-5p, hsa-miR-31-5p, hsa-miR-92a-1-5p, hsa-miR-25-3p, hsa-miR-129-2-3p, hsa-miR-3145-3p, hsa-miR-3157-5p, hsa-miR-512-3p, hsa-miR-301b-3p, hsa-miR-28-3p, hsa-miR-363-5p, hsa-miR-92b-3p, hsa-miR-3139, hsa-miR-129-1-3p, hsa-miR-877-3p
